Disease: Spontaneous Coronary Artery Dissection
Species: Rattus norvegicus
Database: Rat Genome Database disease ontology annotations
Identifier: DOID:9005332
Synonyms: idiopathic SCAD; idiopathic spontaneous coronary artery dissection
Parent terms: is a vascular disease; is a Coronary Vessel Anomalies
Evidence codes: ISO sequence orthology

Genes annotated directly (3):
- Smad3 (SMAD family member 3): ISO from ClinVar PMID:25741868
- F3 (coagulation factor III, tissue factor): ISO from CTD PMID:37248441
- Phactr1 (phosphatase and actin regulator 1): ISO PMID:32887874; ISO PMID:33319763 | susceptibility, ISO PMID:32374345
